GO0043507 positive regulation of jun kinase activity
Homo sapiens, miEAA, miRWalk GO mature

microRNAs (51):
hsa-let-7b-5p, hsa-let-7c-5p, hsa-miR-1-3p, hsa-miR-103a-3p, hsa-miR-10a-5p, hsa-miR-122-5p, hsa-miR-1226-5p, hsa-miR-124-3p, hsa-miR-125b-5p, hsa-miR-138-5p, hsa-miR-141-3p, hsa-miR-146a-5p, hsa-miR-146b-5p, hsa-miR-148a-3p, hsa-miR-149-5p, hsa-miR-153-3p, hsa-miR-155-5p, hsa-miR-16-5p, hsa-miR-17-3p, hsa-miR-181a-5p, hsa-miR-181b-5p, hsa-miR-18a-3p, hsa-miR-192-5p, hsa-miR-193b-3p, hsa-miR-199a-5p,
hsa-miR-200a-3p, hsa-miR-200b-3p, hsa-miR-200c-3p, hsa-miR-204-5p, hsa-miR-205-5p, hsa-miR-21-5p, hsa-miR-215-5p, hsa-miR-221-3p, hsa-miR-24-3p, hsa-miR-26b-5p, hsa-miR-320a-3p, hsa-miR-324-3p, hsa-miR-335-5p, hsa-miR-338-3p, hsa-miR-34a-5p, hsa-miR-374b-5p, hsa-miR-375-3p, hsa-miR-377-3p, hsa-miR-423-5p, hsa-miR-429, hsa-miR-484, hsa-miR-615-3p, hsa-miR-7-5p, hsa-miR-92a-3p, hsa-miR-93-5p,
hsa-miR-98-5p
